# TG(22:0/22:4(7Z,10Z,13Z,16Z)/20:3n6)

Organism: Homo sapiens
Source: Harmonizome dataset HMDB Metabolites of Enzymes
Set type: metabolite
Association: protein-metabolite associations by manual literature curation
Measurement: association by literature curation

Genes (34):
- DGAT1 (diacylglycerol O-acyltransferase 1)
- CD36 (CD36 molecule (CD36 blood group))
- MGLL (monoglyceride lipase)
- PNLIPRP1 (pancreatic lipase related protein 1)
- APOA5 (apolipoprotein A5)
- DGAT2 (diacylglycerol O-acyltransferase 2)
- MOGAT3 (monoacylglycerol O-acyltransferase 3)
- LIPG (lipase G, endothelial type)
- PNPLA3 (patatin like domain 3, 1-acylglycerol-3-phosphate O-acyltransferase)
- APOA1 (apolipoprotein A1)
- CPT1B (carnitine palmitoyltransferase 1B)
- LIPC (lipase C, hepatic type)
- SLC27A1 (solute carrier family 27 member 1)
- CPT1A (carnitine palmitoyltransferase 1A)
- APOC3 (apolipoprotein C3)
- PNLIPRP2 (pancreatic lipase related protein 2 (gene/pseudogene))
- PLB1 (phospholipase B1)
- APOE (apolipoprotein E)
- P4HB (prolyl 4-hydroxylase subunit beta)
- APOB (apolipoprotein B)
- PNLIP (pancreatic lipase)
- MOGAT1 (monoacylglycerol O-acyltransferase 1)
- CEL (carboxyl ester lipase)
- LIPF (lipase F, gastric type)
- APOA4 (apolipoprotein A4)
- CPT2 (carnitine palmitoyltransferase 2)
- LPL (lipoprotein lipase)
- PNPLA4 (patatin like domain 4, phospholipase and triacylglycerol lipase)
- MOGAT2 (monoacylglycerol O-acyltransferase 2)
- LIPA (lipase A, lysosomal acid type)
- CETP (cholesteryl ester transfer protein)
- CES1 (carboxylesterase 1)
- LIPE (lipase E, hormone sensitive type)
- MTTP (microsomal triglyceride transfer protein)

Link: http://www.hmdb.ca/metabolites/HMDB46794
